sulindac BOSS
Homo sapiens, Enrichr library DSigDB

Set type: genes related to a drug: targets, kinase assay hits, perturbation signatures and literature links
Resource: http://tanlab.ucdenver.edu/DSigDB/DSigDBv1.0/

Genes (23):
- NFE2L2 (NFE2 like bZIP transcription factor 2)
- DDR2 (discoidin domain receptor tyrosine kinase 2)
- JUP (junction plakoglobin)
- KDM4E (lysine demethylase 4E)
- EHMT2 (euchromatic histone lysine methyltransferase 2)
- CYP2C9 (cytochrome P450 family 2 subfamily C member 9)
- RXRA (retinoid X receptor alpha)
- CYP1A2 (cytochrome P450 family 1 subfamily A member 2)
- EPHB2 (EPH receptor B2)
- BCL2 (BCL2 apoptosis regulator)
- TDP1 (tyrosyl-DNA phosphodiesterase 1)
- GDF15 (growth differentiation factor 15)
- CASP3 (caspase 3)
- CYP3A4 (cytochrome P450 family 3 subfamily A member 4)
- ELF3 (E74 like ETS transcription factor 3)
- SLC25A21 (solute carrier family 25 member 21)
- AHR (aryl hydrocarbon receptor)
- CYP2D6 (cytochrome P450 family 2 subfamily D member 6 (gene/pseudogene))
- COX8C (cytochrome c oxidase subunit 8C)
- CYP2C19 (cytochrome P450 family 2 subfamily C member 19)
- RNASEH2A (ribonuclease H2 subunit A)
- APP (amyloid beta precursor protein)
- PTGS1 (prostaglandin-endoperoxide synthase 1)
